Organism: Arabidopsis thaliana
Source: Gene Ontology annotations
Aspect: biological process
Evidence codes: IBA biological aspect of ancestor; IDA direct assay; IEA electronic annotation; IGI genetic interaction; IMP mutant phenotype; TAS traceable author statement

Genes annotated directly (12):
- ATX1: involved in, IDA PMID:21266657; IBA
- emb2444 (RNA-binding (RRM/RBD/RNP motifs) family protein): acts upstream of or within, IMP PMID:31542701; IMP PMID:32989172
- EML3 (Emsy N Terminus (ENT)/ plant Tudor-like domains-containing protein): acts upstream of or within, IMP PMID:29875242
- GTF2H2: acts upstream of or within, IGI with SGD:S000003995 PMID:16623910
- HAC1 (histone acetyltransferase of the CBP family 1): acts upstream of or within, TAS PMID:11160878
- HXK1 (hexokinase 1): involved in, IMP PMID:17081979
- PIF4 (phytochrome interacting factor 4): acts upstream of or within, IMP PMID:36063057 | involved in, IBA
- PTAC12 (plastid transcriptionally active 12): acts upstream of or within, IMP PMID:36063057
- RPT5B (26S proteasome AAA-ATPase subunit RPT5B): involved in, IMP PMID:17081979
- SWP: acts upstream of or within, IMP PMID:36063057 | involved in, IEA; IBA
- TRB1 (telomere repeat binding factor 1): acts upstream of or within, IGI with TFL2 PMID:26721861
- VAB1 (ATPase, V1 complex, subunit B protein): involved in, IMP PMID:17081979

Genes annotated directly: involved in, IBA (337):
AG, AGL102, AGL103, AGL104, AGL105, AGL12, AGL13, AGL14, AGL15, AGL16, AGL17, AGL18, AGL19, AGL20, AGL21, AGL23, AGL24, AGL28, AGL29, AGL30, AGL31, AGL33, AGL36, AGL38, AGL39,
AGL42, AGL43, AGL44, AGL46, AGL48, AGL49, AGL50, AGL51, AGL52, AGL53, AGL54, AGL55, AGL56, AGL57, AGL58, AGL59, AGL6, AGL61, AGL62, AGL65, AGL66, AGL67, AGL71, AGL72, AGL75,
AGL76, AGL77, AGL78, AGL8, AGL80, AGL81, AGL82, AGL83, AGL85, AGL86, AGL90, AGL91, AGL92, AGL93, AGL94, AGL96, AGL97, AGL98, AGL99, ALC, ALY1, ALY2, ALY3, AP1, AP3,
ARP4, AT-HSFA5, AT-HSFA7B, AT-HSFB2B, AT1G02740, AT1G03040, AT1G05710, AT1G05805, AT1G09060, AT1G11950, AT1G17790, AT1G22490, AT1G23230, AT1G26470, AT1G27660, AT1G30670, AT1G31050, AT1G33070, AT1G48150, AT1G49830, AT1G59920, AT1G59930, AT1G61660, AT1G62310, AT1G67310,
AT1G68240, AT1G72210, AT1G72350, AT1G72390, AT1G77800, AT2G14760, AT2G20100, AT2G24530, AT2G31730, AT2G34820, AT2G41470, AT2G43140, AT2G46810, AT2G47410, AT3G05860, AT3G09180, AT3G10760, AT3G14740, AT3G16940, AT3G19500, AT3G20640, AT3G22100, AT3G27100, AT3G29340, AT3G49830,
AT3G52100, AT3G61950, AT4G00990, AT4G01460, AT4G02880, AT4G05170, AT4G16150, AT4G18870, AT4G28790, AT4G28800, AT4G28811, AT4G28815, AT4G29100, AT4G31440, AT4G33890, AT4G36590, AT4G37280, AT4G37435, AT5G05090, AT5G26865, AT5G27810, AT5G27944, AT5G35120, AT5G36670, AT5G38620,
AT5G40600, AT5G43175, AT5G49430, AT5G55690, AT5G58610, AT5G62110, AT5G63900, AT5G64220, AT5G64980, AT5G65320, AT5G67410, ATH1, ATX2, ATXR5, ATXR6, B160, B70, BEL1, BEL10, bHLH071, BLH1, BLH11, BLH2, BLH3, BLH4,
BLH5, BLH6, BLH7, BLH8, BME3, BOA, BSH, bZIP19, bZIP23, BZIP24, CAL, CHC1, DPA, DPB, EICBP.B, FBH1, FBH2, FBH3, FBH4, FLC, GAS41, GATA1, GATA10, GATA11, GATA12,
GATA13, GATA14, GATA2, GATA29, GATA3, GATA4, GATA5, GATA6, GATA7, GATA9, GOA, GTE2, GTE3, GTE4, GTE6, GTE7, HAM1, HAM2, HFR1, HSF A4A, HSF1, HSF3, HSF4, HSFA1D, HSFA1E,
HSFA2, HSFA3, HSFA6A, HSFA6B, HSFA7A, HSFA8, HSFA9, HSFB2A, HSFB3, HSFB4, HSFC1, IBM1, IMB1, KNAT1, KNAT2, KNAT3, KNAT4, KNAT5, KNAT6, KNAT7, LEC1, LFR, LRL1, LRL2, LRL3,
MAF1, MAF3, MAF4, MAF5, MBD02, MBD1, MBD12, MBD3, MBD4, MBD5, MBD6, MBD7, MED21, MED31, MEE8, MYBC1, NERD, NF-YA1, NF-YA10, NF-YA2, NF-YA3, NF-YA4, NF-YA5, NF-YA6, NF-YA7,
NF-YA8, NF-YA9, NF-YB1, NF-YB10, NF-YB2, NF-YB3, NF-YB4, NF-YB5, NF-YB6, NF-YB7, NF-YB8, NF-YC1, NF-YC2, NF-YC3, NF-YC4, NF-YC5, NF-YC6, NF-YC7, NF-YC8, NF-YC9, OCP3, PCL1, PHE1, PI, PIF7,
PIL1, PIL2, PIL5, PIL6, PUR ALPHA-1, RHA1, RHD6, RIN1, RPL, RSL1, RSL2, RSL4, SDG14, SDG16, SDG29, SEP1, SEP2, SEP3, SEP4, SHA, SHB, SHP1, SHP2, SPT, SR1,
STK, STM, SVP, TAF14, TFIIIA, TT16, UNE10, UNE12, VIP5, WDR5a, WDR5b, YY1

Genes annotated directly: involved in, IEA (131):
- ADAP (ARIA-interacting double AP2 domain protein)
- ANL2 (Homeobox-leucine zipper family protein / lipid-binding START domain-containing protein)
- AT1G02750 (Drought-responsive family protein)
- AT1G16430 (Surfeit locus protein 5 subunit 22 of Mediator complex)
- AT1G20320 (Haloacid dehalogenase-like hydrolase (HAD) superfamily protein)
- AT1G26665 (Mediator complex, subunit Med10)
- AT1G43600 (Haloacid dehalogenase-like hydrolase (HAD) superfamily protein)
- AT1G43610 (Haloacid dehalogenase-like hydrolase (HAD) superfamily protein)
- AT1G79020
- AT2G02290 (Haloacid dehalogenase-like hydrolase (HAD) superfamily protein)
- AT2G04930 (Haloacid dehalogenase-like hydrolase (HAD) superfamily protein)
- AT2G22370
- AT2G28020
- AT2G34210
- AT3G01435 (uncharacterized protein)
- AT3G05700 (Drought-responsive family protein)
- AT3G06760 (Drought-responsive family protein)
- AT3G17550 (Haloacid dehalogenase-like hydrolase (HAD) superfamily protein)
- AT4G02200 (Drought-responsive family protein)
- AT5G03220 (Mediator complex, subunit Med7)
- AT5G03500 (Mediator complex, subunit Med7)
- AT5G19480
- AT5G23470 (Haloacid dehalogenase-like hydrolase (HAD) superfamily protein)
- AT5G26760
- AT5G26990 (Drought-responsive family protein)
- AT5G45190 (Cyclin family protein)
- AT5G48630 (Cyclin family protein)
- AT5G48640 (Cyclin family protein)
- AT5G54210 (Haloacid dehalogenase-like hydrolase (HAD) superfamily protein)
- ATHB13 (Homeobox-leucine zipper protein family)
- AtHB23 (homeobox protein 23)
- ATHB54 (Homeobox-leucine zipper protein family)
- ATML1 (Homeobox-leucine zipper family protein / lipid-binding START domain-containing protein)
- CAK1AT (CDK-activating kinase 1AT)
- CAK4 (CDK-activating kinase 4)
- CCT
- CDC2 (cell division control 2)
- CDKB1;1 (cyclin-dependent kinase B1;1)
- CDKB1;2 (cyclin-dependent kinase B1;2)
- CDKB2;1 (cyclin-dependent kinase B2;1)
- CDKB2;2 (cyclin-dependent kinase B2;2)
- CDKD1;1 (cyclin-dependent kinase D1;1)
- CDKD1;3 (cyclin-dependent kinase D1;3)
- CDKE;1 (cyclin-dependent kinase E;1)
- CPL1 (C-terminal domain phosphatase-like 1)
- CPL2 (carboxyl-terminal domain (ctd) phosphatase-like 2)
- CPL3
- CPL4 (C-terminal domain phosphatase-like 4)
- CPL5
- CYCH;1 (cyclin H;1)
- CYCT1;1 (cyclin T1;1)
- CYCT1;2 (Cyclin family protein)
- CYCT1;3 (cyclin T 1;3)
- CYCT1;4 (Cyclin family protein)
- DI19 (drought-induced 19)
- FLP (Duplicated homeodomain-like superfamily protein)
- GL2 (HD-ZIP IV family of homeobox-leucine zipper protein with lipid-binding START domain-containing protein)
- GTA2
- HAT1 (Homeobox-leucine zipper protein 4 (HB-4) / HD-ZIP protein)
- HAT14 (homeobox leucine zipper protein)
- HAT2 (Homeobox-leucine zipper protein 4 (HB-4) / HD-ZIP protein)
- HAT22 (Homeobox-leucine zipper protein family)
- HAT3 (homeobox-leucine zipper protein 3)
- HAT9 (Homeobox-leucine zipper protein family)
- HB-1
- HB-12 (homeobox 12)
- HB-2 (homeobox protein 2)
- HB-3
- HB-7
- HB16 (homeobox protein 16)
- HB17 (homeobox-leucine zipper protein 17)
- HB18 (homeobox-leucine zipper protein 18)
- HB20 (homeobox protein 20)
- HB21 (homeobox protein 21)
- HB22 (homeobox protein 22)
- HB4 (homeobox-leucine zipper protein 4)
- HB40 (homeobox protein 40)
- HB5 (homeobox protein 5)
- HB51 (homeobox 51)
- HB52 (homeobox protein 52)
- HB53 (homeobox 53)
- HB6 (homeobox protein 6)
- HDG1 (homeodomain GLABROUS 1)
- HDG11 (homeodomain GLABROUS 11)
- HDG12 (homeodomain GLABROUS 12)
- HDG2 (homeodomain GLABROUS 2)
- HDG3 (homeodomain GLABROUS 3)
- HDG4 (homeodomain GLABROUS 4)
- HRB1 (Drought-responsive family protein)
- KTF1
- MED10A (Mediator complex, subunit Med10)
- MED19A
- MED22B (Surfeit locus protein 5 subunit 22 of Mediator complex)
- MYB1 (myb domain protein 1)
- MYB100 (myb domain protein 100)
- MYB105 (myb domain protein 105)
- MYB109 (myb domain protein 109)
- MYB110 (myb domain protein 110)
- MYB115 (myb domain protein 115)
- MYB117 (myb domain protein 117)
- MYB118 (myb domain protein 118)
- MYB119 (myb domain protein 119)
- MYB25 (myb domain protein 25)
- MYB3R-3 (myb domain protein 3r-3)
- MYB3R-4 (myb domain protein 3r-4)
- MYB3R-5 (myb domain protein 3r-5)
- MYB3R2 (myb domain protein 3r2)
- MYB52 (myb domain protein 52)
- MYB54 (myb domain protein 54)
- MYB56 (myb domain protein 56)
- MYB64 (myb domain protein 64)
- MYB69 (myb domain protein 69)
- MYB70 (myb domain protein 70)
- MYB73 (myb domain protein 73)
- MYB77 (myb domain protein 77)
- MYB88 (myb domain protein 88)
- MYB98 (myb domain protein 98)
- MYBR1 (myb domain protein r1)
- NFXL1 (NF-X-like 1)
- NFXL2 (NF-X1-type zinc finger protein NFXL2)
- PC-MYB1 (Homeodomain-like protein)
- PDF2
- RBR1 (retinoblastoma-related 1)
- RCY1 (arginine-rich cyclin 1)
- RLT2 (Homeodomain-like transcriptional regulator)
- SPL9 (squamosa promoter binding protein-like 9)
- SSP4 (SCP1-like small phosphatase 4)
- SSP4b (SCP1-like small phosphatase 4b)
- SSP5 (SCP1-like small phosphatase 5)
- WRI4 (Integrase-type DNA-binding superfamily protein)
- WRKY53

Genes annotated directly: involved in, IEA; IBA (34):
- AT1G71200 (basic helix-loop-helix (bHLH) DNA-binding superfamily protein)
- DEL1 (DP-E2F-like 1)
- AT1G76510 (ARID/BRIGHT DNA-binding domain-containing protein)
- DEL3 (DP-E2F-like protein 3)
- AT1G62975 (basic helix-loop-helix (bHLH) DNA-binding superfamily protein)
- AT1G16690
- AT1G12540 (basic helix-loop-helix (bHLH) DNA-binding superfamily protein)
- AT5G02850 (hydroxyproline-rich glycoprotein family protein)
- E2F1
- AT5G04670
- MED6
- BHLH101 (basic helix-loop-helix (bHLH) DNA-binding superfamily protein)
- DEL2 (DP-E2F-like 2)
- AT2G28230 (TATA-binding related factor (TRF) of subunit 20 of Mediator complex)
- AT4G25410 (basic helix-loop-helix (bHLH) DNA-binding superfamily protein)
- ADA2B (ADA2 2B)
- AT4G12750 (Homeodomain-like transcriptional regulator)
- bHLH39 (basic helix-loop-helix (bHLH) DNA-binding superfamily protein)
- AT5G51790 (basic helix-loop-helix (bHLH) DNA-binding superfamily protein)
- AT1G20910 (ARID/BRIGHT DNA-binding domain-containing protein)
- E2F3
- BHLH100 (basic helix-loop-helix protein 100)
- ATE2F2
- AT5G51780 (basic helix-loop-helix (bHLH) DNA-binding superfamily protein)
- AT1G10586 (basic helix-loop-helix (bHLH) DNA-binding superfamily protein)
- AT4G25400 (basic helix-loop-helix (bHLH) DNA-binding superfamily protein)
- AT5G20170
- AT2G17410 (ARID/BRIGHT DNA-binding domain-containing protein)
- AT4G09070 (TATA-binding related factor (TRF) of subunit 20 of Mediator complex)
- AT4G20970 (basic helix-loop-helix (bHLH) DNA-binding superfamily protein)
- ADA2A (ADA2 2A)
- AT4G32620
- bHLH38 (basic helix-loop-helix (bHLH) DNA-binding superfamily protein)
- AT1G10585 (basic helix-loop-helix (bHLH) DNA-binding superfamily protein)

Further genes annotated to more specific terms (125):
AT2G40630, PHP, cdc2cAt, ROXY2, SOB3, AT2G37520, AT3G53680, ELF3, AT5G47390, FHA2, AT5G05800, AT1G54610, AT1G71530, SNL4, AT1G64490, GRX480, AT1G24220, AGL64, AT5G59830, AT3G01085, MNP, AT5G09240, AT2G19385, SNL6, AT5G13660,
WRKY75, KELP, ELF4, AT2G47210, ROXY1, ATCHR12, CHR11, AT2G33620, CDKC2, HY5, HAG1, GRXS13, AGL89, AT5G49420, AGL87, FHY3, SLK3, AT1G03740, AGL79, HAC12, RAP74, AT3G05050, EIP9, AT3G04590, AT5G18600,
AT1G60700, AT4G11930, AT3G62950, KIWI, AT5G04395, AT3G62930, AT1G53050, AGL34, SYD, RPT4A, HAC2, AT3G52250, AT3G21460, NAC050, TCP2, AT4G10010, SUVH1, HAC4, HOS15, PFT1, SNL1, AT2G47870, FIE, SLK1, SNL5,
AT1G62970, AT5G42060, AT3G24093, AT4G11940, AT3G24260, AT1G45000, CHR17, RVE8, NAC052, TPL, GAI, AT5G44290, CHR1, AT4G32820, AT1G57700, AT1G33770, HYH, AT1G09600, AT3G07260, AT2G25420, AT2G27980, emb1967, IBS1, WSIP2, JMJ14,
TPR1, SNL3, AT1G17310, SNL2, CDF1, BRM, ORG1, EMB1789, AT1G74330, HAC5, SRT1, AT4G22940, SEU, AT2G01710, AT3G28870, AT4G38065, AT1G75530, ETL1, GCT, AT4G15690, SLK2, AT5G09540, AT1G27240, CDKC;1, CHR23

GO term: regulation of transcription by RNA polymerase II
Any process that modulates the frequency, rate or extent of transcription mediated by RNA polymerase II.
Identifier: GO:0006357
Synonyms: regulation of transcription from Pol II promoter; regulation of transcription from RNA polymerase II promoter
Parent terms: is a regulation of DNA-templated transcription
Regulates: regulates transcription by RNA polymerase II
Child terms with annotated genes: negative regulation of transcription by RNA polymerase II (52); positive regulation of transcription by RNA polymerase II (189); regulation of transcription initiation by RNA polymerase II (10); regulation of ribosomal protein gene transcription by RNA polymerase II (2)
